Gene list: Oral pharyngeal disorders
Species: Homo sapiens
Database: Enrichr library Rare Diseases AutoRIF Gene Lists
Set type: genes associated with a disease
Resource: https://amp.pharm.mssm.edu/geneshot/

Genes (127):
- ABO (ABO, alpha 1-3-N-acetylgalactosaminyltransferase and alpha 1-3-galactosyltransferase)
- ACE (angiotensin I converting enzyme)
- ADH1C (alcohol dehydrogenase 1C (class I), gamma polypeptide)
- ADM (adrenomedullin)
- AHR (aryl hydrocarbon receptor)
- AICDA (activation induced cytidine deaminase)
- ANG (angiogenin)
- APP (amyloid beta precursor protein)
- ARC (activity regulated cytoskeleton associated protein)
- ASTL (astacin like metalloendopeptidase)
- ATM (ATM serine/threonine kinase)
- BAD (BCL2 associated agonist of cell death)
- BAX (BCL2 associated X, apoptosis regulator)
- BCR (BCR activator of RhoGEF and GTPase)
- BID (BH3 interacting domain death agonist)
- BOLL (boule RNA binding protein)
- C2 (complement C2)
- C3 (complement C3)
- C5 (complement C5)
- C7 (complement C7)
- CAD (carbamoyl-phosphate synthetase 2, aspartate transcarbamylase, and dihydroorotase)
- CASP3 (caspase 3)
- CCL4 (C-C motif chemokine ligand 4)
- CCL5 (C-C motif chemokine ligand 5)
- CCND1 (cyclin D1)
- CCR5 (C-C motif chemokine receptor 5)
- CCR6 (C-C motif chemokine receptor 6)
- CCR7 (C-C motif chemokine receptor 7)
- CCR9 (C-C motif chemokine receptor 9)
- CD19 (CD19 molecule)
- CD1A (CD1a molecule)
- CD2 (CD2 molecule)
- CD27 (CD27 molecule)
- CD28 (CD28 molecule)
- CD34 (CD34 molecule)
- CD38 (CD38 molecule)
- CD4 (CD4 molecule)
- CD40 (CD40 molecule)
- CD44 (CD44 molecule (IN blood group))
- CD5 (CD5 molecule)
- CD68 (CD68 molecule)
- CD69 (CD69 molecule)
- CDKN1A (cyclin dependent kinase inhibitor 1A)
- CDKN1B (cyclin dependent kinase inhibitor 1B)
- CDKN2A (cyclin dependent kinase inhibitor 2A)
- CIC (capicua transcriptional repressor)
- COIL (coilin)
- CPM (carboxypeptidase M)
- CRP (C-reactive protein)
- CXCR4 (C-X-C motif chemokine receptor 4)
- CXCR5 (C-X-C motif chemokine receptor 5)
- CYP1A1 (cytochrome P450 family 1 subfamily A member 1)
- CYP2E1 (cytochrome P450 family 2 subfamily E member 1)
- DAP (death associated protein)
- DEFB1 (defensin beta 1)
- DEFB4A (defensin beta 4A)
- DMD (dystrophin)
- EFS (embryonal Fyn-associated substrate)
- EGFR (epidermal growth factor receptor)
- ERBB2 (erb-b2 receptor tyrosine kinase 2)
- F2 (coagulation factor II, thrombin)
- FAS (Fas cell surface death receptor)
- FGF2 (fibroblast growth factor 2)
- FOXP3 (forkhead box P3)
- FRY (FRY microtubule binding protein)
- GAL (galanin and GMAP prepropeptide)
- GAN (gigaxonin)
- GP5 (glycoprotein V platelet)
- GSTM1 (glutathione S-transferase mu 1)
- GSTT1 (glutathione S-transferase theta 1)
- HBD (hemoglobin subunit delta)
- HIF1A (hypoxia inducible factor 1 subunit alpha)
- HLA-A (major histocompatibility complex, class I, A)
- HP (haptoglobin)
- ICAM1 (intercellular adhesion molecule 1)
- IL10 (interleukin 10)
- IL17C (interleukin 17C)
- IL4 (interleukin 4)
- ITCH (itchy E3 ubiquitin protein ligase)
- KIT (KIT proto-oncogene, receptor tyrosine kinase)
- KRAS (KRas proto-oncogene, GTPase)
- KY (kyphoscoliosis peptidase)
- MAL (mal, T cell differentiation protein (MAL blood group))
- MARCO (macrophage receptor with collagenous structure)
- MDM2 (MDM2 proto-oncogene)
- MIP (major intrinsic protein of lens fiber)
- MKI67 (marker of proliferation Ki-67)
- MOK (MOK protein kinase)
- MSC (musculin)
- MTOR (mechanistic target of rapamycin kinase)
- NODAL (nodal growth differentiation factor)
- NUCLEOLIN (nucleolin multifunctional protein)
- OAT (ornithine aminotransferase)
- PCNA (proliferating cell nuclear antigen)
- PDCD1 (programmed cell death 1)
- PIK3CA (phosphatidylinositol-4,5-bisphosphate 3-kinase catalytic subunit alpha)
- PIP (prolactin induced protein)
- PML (PML nuclear body scaffold)
- PNP (purine nucleoside phosphorylase)
- POLE (DNA polymerase epsilon, catalytic subunit)
- POLI (DNA polymerase iota)
- POR (cytochrome p450 oxidoreductase)
- PRKN (parkin RBR E3 ubiquitin protein ligase)
- PRNP (prion protein (Kanno blood group))
- PTEN (phosphatase and tensin homolog)
- PTGS2 (prostaglandin-endoperoxide synthase 2)
- PTS (6-pyruvoyltetrahydropterin synthase)
- REN (renin)
- RHD (Rh blood group D antigen)
- RHO (rhodopsin)
- RIDA (reactive intermediate imine deaminase A)
- SCD (stearoyl-CoA desaturase)
- SCT (secretin)
- SERPING1 (serpin family G member 1)
- SLN (sarcolipin)
- SMCP (sperm mitochondria associated cysteine rich protein)
- SRI (sorcin)
- STS (steroid sulfatase)
- TG (thyroglobulin)
- TGFB1 (transforming growth factor beta 1)
- TLR2 (toll like receptor 2)
- TLR9 (toll like receptor 9)
- TNF (tumor necrosis factor)
- TP53 (tumor protein p53)
- TRPV1 (transient receptor potential cation channel subfamily V member 1)
- TTPA (alpha tocopherol transfer protein)
- UCN (urocortin)
